Organism: Homo sapiens
Source: miEAA, miRPathDB GO Biological process mature

microRNAs (7):
hsa-miR-181a-5p, hsa-miR-200c-3p, hsa-miR-218-5p, hsa-miR-3201, hsa-miR-376a-5p, hsa-miR-429, hsa-miR-4791

microRNA set: peptidyl-tyrosine dephosphorylation
